Organism: Homo sapiens
Source: Harmonizome dataset GO Biological Process Annotations 2025
Set type: biological process
Association: gene-biological process associations from curated gene annotations
Measurement: association by literature curation

Genes (112):
ABCD1, ABRAXAS1, ACTL6A, ACTR5, ACTR8, ADCY8, AIFM2, AJUBA, ALOX5, AMFR, ATM, ATXN7, ATXN7L3, BABAM1, BABAM2, BARD1, BRCA1, BRCA2, BRCC3, CDK9, CHCHD2, CHORDC1, CLN3, COPS3, CORO2B,
CREBBP, CRHBP, CRY1, DNAJB1, DNAJB6, DNAJC2, DNAJC7, DYRK3, EIF4G1, ENY2, EP300, ETAA1, FEM1B, GSK3B, HAPSTR1, HSF1, INO80, INO80B, INO80C, INO80D, INO80E, KAT2A, KAT2B, KMT5A, MANF,
MAPKAPK2, MAPT, MBTPS2, MCRS1, MMP14, MTOR, NFE2L2, NFRKB, NPM1, NUPR1, OPRM1, PARG, PHF13, PINK1, POLH, POLR1B, PRKN, RAD51, RADX, RFWD3, ROCK2, RUVBL1, RUVBL2, SERPINA2, SF3B3,
SF3B5, SGF29, SIRT1, SIRT7, SLC25A14, SLC38A2, SMYD2, SOX4, SUPT20H, SUPT3H, SUPT7L, TADA1, TADA2B, TADA3, TAF10, TAF12, TAF2, TAF4, TAF5, TAF5L, TAF6, TAF6L, TAF7, TAF9, TFPT,
TRRAP, UBE2N, UBE2V1, UBE2V2, UCHL5, UIMC1, USP1, USP19, USP22, VHL, WDR76, YY1

Set: regulation of cellular response to stress
Any process that modulates the frequency, rate or extent of a cellular response to stress. Cellular response to stress is a change in state or activity of a cell (in terms of movement, secretion, enzyme production, gene expression, etc.) as a result of a stimulus indicating the organism is under stress. The stress is usually, but not necessarily, exogenous (e.g. temperature, humidity, ionizing radiation). (Gene Ontology, GO_0080135)
Link: http://amigo.geneontology.org/amigo/term/GO:0080135
